# glaucoma

Organism: Homo sapiens
Source: Enrichr library OMIM Expanded
Set type: genes associated with a disease
Resource: http://www.omim.org/downloads

Genes (93):
- CTBP1 (C-terminal binding protein 1)
- CSNK2A2 (casein kinase 2 alpha 2)
- TSHB (thyroid stimulating hormone subunit beta)
- VIPR1 (vasoactive intestinal peptide receptor 1)
- NCOR2 (nuclear receptor corepressor 2)
- CREB1 (cAMP responsive element binding protein 1)
- CTNNB1 (catenin beta 1)
- GLC1B (glaucoma 1, open angle, B (adult-onset))
- DRD2 (dopamine receptor D2)
- KPNA2 (karyopherin subunit alpha 2)
- GLC3B (glaucoma 3, primary infantile, B)
- IQGAP1 (IQ motif containing GTPase activating protein 1)
- AIP (AHR interacting HSP90 co-chaperone)
- THRA (thyroid hormone receptor alpha)
- PLAG1 (PLAG1 zinc finger)
- JAK2 (Janus kinase 2)
- DRD1 (dopamine receptor D1)
- BUB1 (BUB1 mitotic checkpoint serine/threonine kinase)
- PIK3R1 (phosphoinositide-3-kinase regulatory subunit 1)
- HDAC2 (histone deacetylase 2)
- GNAI2 (G protein subunit alpha i2)
- PTGIR (prostaglandin I2 receptor)
- ARNT (aryl hydrocarbon receptor nuclear translocator)
- LHCGR (luteinizing hormone/choriogonadotropin receptor)
- GNAQ (G protein subunit alpha q)
- GTF2B (general transcription factor IIB)
- MYOC (myocilin)
- OPTN (optineurin)
- GLC1J (glaucoma 1, open angle, J (juvenile-onset))
- ARHGEF4 (Rho guanine nucleotide exchange factor 4)
- ADCY5 (adenylate cyclase 5)
- ADCY1 (adenylate cyclase 1)
- PTPN13 (protein tyrosine phosphatase non-receptor type 13)
- TFAP2A (transcription factor AP-2 alpha)
- NHERF1 (NHERF family PDZ scaffold protein 1)
- FOS (Fos proto-oncogene, AP-1 transcription factor subunit)
- IGF1R (insulin like growth factor 1 receptor)
- ADRB2 (adrenoceptor beta 2)
- PTPRU (protein tyrosine phosphatase receptor type U)
- CAV1 (caveolin 1)
- OPRD1 (opioid receptor delta 1)
- CDX2 (caudal type homeobox 2)
- GLC1D (glaucoma 1, open angle, D (adult-onset))
- CREBBP (CREB binding lysine acetyltransferase)
- NFKB1 (nuclear factor kappa B subunit 1)
- APC (APC regulator of Wnt signaling pathway)
- PPARA (peroxisome proliferator activated receptor alpha)
- CGA (glycoprotein hormones, alpha polypeptide)
- AXIN2 (axin 2)
- GIPC1 (GIPC PDZ domain containing family member 1)
- HMGA2 (high mobility group AT-hook 2)
- WDR36 (WD repeat domain 36)
- CRHR1 (corticotropin releasing hormone receptor 1)
- GLC1I (glaucoma 1, open angle, I)
- PTK2 (protein tyrosine kinase 2)
- CEBPA (CCAAT enhancer binding protein alpha)
- LMX1B (LIM homeobox transcription factor 1 beta)
- AHR (aryl hydrocarbon receptor)
- HNF4A (hepatocyte nuclear factor 4 alpha)
- PRKACA (protein kinase cAMP-activated catalytic subunit alpha)
- ADCY2 (adenylate cyclase 2)
- GLC1C (glaucoma 1, open angle, C)
- RELA (RELA proto-oncogene, NF-kB subunit)
- MEN1 (menin 1)
- GLC1M (glaucoma 1, open angle, M (juvenile-onset))
- CAV3 (caveolin 3)
- CXCR2 (C-X-C motif chemokine receptor 2)
- AKAP13 (A-kinase anchoring protein 13)
- ADORA2A (adenosine A2a receptor)
- HSP90AA1 (heat shock protein 90 alpha family class A member 1)
- EGFR (epidermal growth factor receptor)
- EP300 (EP300 lysine acetyltransferase)
- STAT3 (signal transducer and activator of transcription 3)
- CCND1 (cyclin D1)
- HNF1B (HNF1 homeobox B)
- CSNK2A1 (casein kinase 2 alpha 1)
- RGS18 (regulator of G protein signaling 18)
- OPA1 (OPA1 mitochondrial dynamin like GTPase)
- FOXC1 (forkhead box C1)
- GNAS (GNAS complex locus)
- CDK1 (cyclin dependent kinase 1)
- POU2F1 (POU class 2 homeobox 1)
- GLC1K (glaucoma 1, open angle, K (juvenile-onset))
- LHB (luteinizing hormone subunit beta)
- HNF1A (HNF1 homeobox A)
- PTPRK (protein tyrosine phosphatase receptor type K)
- ASB10 (ankyrin repeat and SOCS box containing 10)
- PPP2CA (protein phosphatase 2 catalytic subunit alpha)
- SMAD1 (SMAD family member 1)
- FUS (FUS DNA/RNA binding protein)
- JAK1 (Janus kinase 1)
- NR2F1 (nuclear receptor subfamily 2 group F member 1)
- TSHR (thyroid stimulating hormone receptor)
